# CUX1

Organism: Homo sapiens
Source: miEAA, NPInter mature

microRNAs (95):
- hsa-miR-3185
- hsa-miR-196a-3p
- hsa-miR-1224-3p
- hsa-miR-1266-5p
- hsa-miR-3129-5p
- hsa-miR-148a-3p
- hsa-miR-605-5p
- hsa-miR-185-3p
- hsa-miR-188-3p
- hsa-miR-331-3p
- hsa-miR-1197
- hsa-miR-34a-3p
- hsa-miR-29c-3p
- hsa-miR-3127-5p
- hsa-miR-29a-3p
- hsa-miR-373-3p
- hsa-miR-548d-3p
- hsa-miR-501-3p
- hsa-miR-2909
- hsa-miR-429
- hsa-miR-3152-3p
- hsa-miR-320a-3p
- hsa-miR-1296-5p
- hsa-miR-4313
- hsa-miR-649
- hsa-miR-299-3p
- hsa-miR-1911-3p
- hsa-miR-223-3p
- hsa-miR-6866-3p
- hsa-miR-135b-3p
- hsa-miR-590-3p
- hsa-miR-449b-3p
- hsa-miR-7-2-3p
- hsa-miR-1283
- hsa-miR-873-5p
- hsa-miR-3180-3p
- hsa-miR-320b
- hsa-miR-4429
- hsa-miR-4306
- hsa-miR-302e
- hsa-miR-548o-3p
- hsa-miR-502-3p
- hsa-miR-642a-5p
- hsa-miR-577
- hsa-miR-302b-3p
- hsa-miR-760
- hsa-miR-633
- hsa-miR-877-3p
- hsa-miR-532-3p
- hsa-miR-200c-3p
- hsa-miR-186-3p
- hsa-miR-548c-3p
- hsa-miR-1323
- hsa-miR-152-3p
- hsa-miR-449a
- hsa-miR-146a-3p
- hsa-miR-1260a
- hsa-miR-29b-2-5p
- hsa-miR-187-3p
- hsa-miR-320d
- hsa-miR-34b-3p
- hsa-miR-455-3p
- hsa-miR-520a-3p
- hsa-miR-4302
- hsa-miR-548a-3p
- hsa-miR-302c-3p
- hsa-miR-1202
- hsa-miR-1976
- hsa-miR-199b-3p
- hsa-miR-24-2-5p
- hsa-miR-323a-3p
- hsa-miR-496
- hsa-miR-135a-5p
- hsa-miR-302a-3p
- hsa-miR-1225-3p
- hsa-miR-34c-3p
- hsa-miR-548x-3p
- hsa-miR-520e-3p
- hsa-miR-449c-3p
- hsa-miR-200b-3p
- hsa-miR-1260b
- hsa-miR-148b-3p
- hsa-miR-520b-3p
- hsa-miR-4280
- hsa-miR-372-3p
- hsa-miR-9-3p
- hsa-miR-543
- hsa-miR-520d-3p
- hsa-miR-1253
- hsa-miR-320c
- hsa-miR-29b-1-5p
- hsa-miR-635
- hsa-miR-302d-3p
- hsa-miR-199a-3p
- hsa-miR-520c-3p
